regulation of glycoprotein metabolic process
Homo sapiens, Harmonizome dataset GO Biological Process Annotations 2015

Any process that modulates the frequency, rate or extent of glycoprotein metabolic process. (Gene Ontology, GO_1903018)

Link: http://amigo.geneontology.org/amigo/term/GO:1903018
Set type: biological process

Genes (34):
- AATF (apoptosis antagonizing transcription factor)
- ABCA7 (ATP binding cassette subfamily A member 7)
- ACER2 (alkaline ceramidase 2)
- APCS (amyloid P component, serum)
- ARFGEF1 (ARF guanine nucleotide exchange factor 1)
- BACE2 (beta-secretase 2)
- BCL2 (BCL2 apoptosis regulator)
- CCL19 (C-C motif chemokine ligand 19)
- CCL21 (C-C motif chemokine ligand 21)
- CCR7 (C-C motif chemokine receptor 7)
- CHP1 (calcineurin like EF-hand protein 1)
- CST3 (cystatin C)
- CTNNB1 (catenin beta 1)
- FKTN (fukutin)
- GATA1 (GATA binding protein 1)
- HBEGF (heparin binding EGF like growth factor)
- ITM2B (integral membrane protein 2B)
- JAK3 (Janus kinase 3)
- KAT2B (lysine acetyltransferase 2B)
- MT3 (metallothionein 3)
- NECAB3 (N-terminal EF-hand calcium binding protein 3)
- OGA (O-GlcNAcase)
- PAWR (pro-apoptotic WT1 regulator)
- PLCB1 (phospholipase C beta 1)
- PTX3 (pentraxin 3)
- PXYLP1 (2-phosphoxylose phosphatase 1)
- RAB1A (RAB1A, member RAS oncogene family)
- RAB1B (RAB1B, member RAS oncogene family)
- RAMP1 (receptor activity modifying protein 1)
- SLC51B (SLC51 subunit beta)
- SOAT1 (sterol O-acyltransferase 1)
- TCF7L2 (transcription factor 7 like 2)
- TINF2 (TERF1 interacting nuclear factor 2)
- TMEM59 (transmembrane protein 59)
